# BIOCARTA_KERATINOCYTE_PATHWAY

Organism: Rattus norvegicus
Source: MSigDB C2, Enrichment Map gene sets
Note: members projected from human orthologs

Genes (44):
Ets1, Mapk13, Ikbkb, Tnfrsf1a, Rela, Nfkbia, Mapk14, Map2k1, Hras, Sp1, Tnf, Mapk8, Ripk1, Ppp2ca, Mapk1, Mapk3, Egf, Daxx, Map2k3, Map3k14, Tnfrsf1b, Fas, Prkcd, Nfkb1, Prkcb,
Faslg, Jun, Chuk, Ets2, Prkce, Cebpa, Prkcg, Map2k4, Traf2, Raf1, Map2k6, Map3k1, Fos, Prkcq, Map2k7, Egfr, Bcl2, Prkch, Prkca
